Carcinoma, Breast
Homo sapiens, miEAA, HMDD precursor

microRNAs (173):
hsa-let-7a-5p, hsa-let-7i, hsa-mir-100, hsa-mir-101-1, hsa-mir-106a, hsa-mir-106b, hsa-mir-107, hsa-mir-10a, hsa-mir-10b, hsa-mir-122, hsa-mir-1226, hsa-mir-1246, hsa-mir-1247, hsa-mir-1258, hsa-mir-125a, hsa-mir-126, hsa-mir-1268a, hsa-mir-127, hsa-mir-1303, hsa-mir-1307, hsa-mir-130a, hsa-mir-130b, hsa-mir-132, hsa-mir-134, hsa-mir-137,
hsa-mir-139, hsa-mir-140, hsa-mir-141, hsa-mir-142, hsa-mir-145, hsa-mir-146a, hsa-mir-146b, hsa-mir-148a, hsa-mir-150, hsa-mir-151a, hsa-mir-152, hsa-mir-155, hsa-mir-15a, hsa-mir-15b, hsa-mir-17, hsa-mir-181a-2, hsa-mir-182, hsa-mir-183, hsa-mir-184, hsa-mir-185, hsa-mir-18a, hsa-mir-190a, hsa-mir-190b, hsa-mir-191, hsa-mir-1915,
hsa-mir-193a, hsa-mir-193b, hsa-mir-195, hsa-mir-197, hsa-mir-199b, hsa-mir-19a, hsa-mir-200a, hsa-mir-200b, hsa-mir-200c, hsa-mir-202, hsa-mir-203a, hsa-mir-203b, hsa-mir-204, hsa-mir-205, hsa-mir-206, hsa-mir-20a, hsa-mir-20b, hsa-mir-21, hsa-mir-210, hsa-mir-212, hsa-mir-214, hsa-mir-215, hsa-mir-216b, hsa-mir-217, hsa-mir-221,
hsa-mir-222, hsa-mir-223, hsa-mir-23a, hsa-mir-23b, hsa-mir-25, hsa-mir-26b, hsa-mir-27a, hsa-mir-27b, hsa-mir-29a, hsa-mir-29c, hsa-mir-301a, hsa-mir-301b, hsa-mir-30a, hsa-mir-30b, hsa-mir-30c-2, hsa-mir-30e, hsa-mir-31, hsa-mir-3178, hsa-mir-320a, hsa-mir-324, hsa-mir-328, hsa-mir-330, hsa-mir-331, hsa-mir-335, hsa-mir-340,
hsa-mir-342, hsa-mir-346, hsa-mir-34a, hsa-mir-34b, hsa-mir-361, hsa-mir-3613, hsa-mir-363, hsa-mir-374a, hsa-mir-374b, hsa-mir-375, hsa-mir-381, hsa-mir-384, hsa-mir-3908, hsa-mir-409, hsa-mir-410, hsa-mir-411, hsa-mir-421, hsa-mir-423, hsa-mir-424, hsa-mir-425, hsa-mir-4258, hsa-mir-4262, hsa-mir-429, hsa-mir-4298, hsa-mir-4443,
hsa-mir-449a, hsa-mir-449b, hsa-mir-451a, hsa-mir-452, hsa-mir-4530, hsa-mir-455, hsa-mir-4644, hsa-mir-4728, hsa-mir-485, hsa-mir-486-1, hsa-mir-488, hsa-mir-489, hsa-mir-494, hsa-mir-498, hsa-mir-499a, hsa-mir-503, hsa-mir-508, hsa-mir-519d, hsa-mir-520c, hsa-mir-542, hsa-mir-561, hsa-mir-574, hsa-mir-590, hsa-mir-592, hsa-mir-593,
hsa-mir-597, hsa-mir-605, hsa-mir-627, hsa-mir-628, hsa-mir-642a, hsa-mir-650, hsa-mir-651, hsa-mir-660, hsa-mir-671, hsa-mir-6780b, hsa-mir-7107, hsa-mir-744, hsa-mir-760, hsa-mir-762, hsa-mir-765, hsa-mir-7847, hsa-mir-92a-1, hsa-mir-93, hsa-mir-939, hsa-mir-942, hsa-mir-96, hsa-mir-98, hsa-mir-99a
